Organism: Mus musculus
Source: Enrichr library ENCODE Histone Modifications 2015
Set type: genes marked by a histone modification in a cell type, from ChIP-seq
Resource: http://genome.ucsc.edu/ENCODE/downloads.html

Genes (2000):
0610040B10Rik, 0610040F04Rik, 1110002L01Rik, 1110004F10Rik, 1600023N17Rik, 1700016H13Rik, 1700028I16Rik, 1700030C10Rik, 1700030J22Rik, 1700030K09Rik, 1700034P13Rik, 1700064M15Rik, 1700065D16Rik, 1700113A16Rik, 1810010H24Rik, 1810014B01Rik, 1810030O07Rik, 1810034E14Rik, 1810055G02Rik, 1810062O18Rik, 2300009A05Rik, 2310002D06Rik, 2310034G01Rik, 2310069G16Rik, 2410006H16Rik,
2410124H12Rik, 2510009E07Rik, 2810408M09RIK, 2810429I04Rik, 2810442N19Rik, 2810454H06Rik, 3110021A11Rik, 3110070M22Rik, 3300002I08Rik, 4930473A02Rik, 4930483J18Rik, 4930509E16Rik, 4930520O04Rik, 4930550C14Rik, 4930555B11Rik, 4930563E22Rik, 4931419H13Rik, 4933405D12Rik, 4933408J17Rik, 4933421O10Rik, 4933427E11Rik, 5430403N17Rik, 5730405O15Rik, 5930403L14Rik, 6430584L05Rik,
6530411M01Rik, 9330175M20Rik, 9430083A17Rik, 9430091E24Rik, A630066F11Rik, A630076J17Rik, A830018L16Rik, A930024E05Rik, AA414768, Aasdh, Aatf, Abcd4, Abcf1, Abcf2, Abcf3, Abhd10, Abhd5, Acaa1a, Acads, Acadsb, Acot12, Acot4, Acot8, Acox1, Acp2,
Acss3, Actr6, Acy1, Acyp2, Adamtsl1, Adgb, Adh1, Adk, Ado, Adpgk, Adra1d, Aen, Afdn, Aftph, Agbl4, Agl, Agmo, Agpat3, Agpat4, Ahi1, AI987944, Aifm1, Aifm3, Aimp1, Airim,
AK129341, Akap10, Akap12, Akap19, Akap5, Akap8, Akip1, Akt3, Aldh1a3, Aldh3a2, Alg10, Alg14, Als2cl, Amacr, Amn1, Amz2, Anapc13, Anapc2, Anapc5, Anapc7, Angptl1, Ank1, Ank2, Ankhd1, Ankib1,
Ankle2, Ankrd12, Ankrd17, Ankrd26, Ankrd29, Anks1, Anxa5, Ap1ar, Ap1s2, Ap1s3, Ap2b1, Ap3m1, Ap3s1, Ap3s2, Ap5s1, Apba1, Aph1b, Apip, Aplf, Apmap, Appl1, Ar, Arap2, Areg, Arfgef1,
Arfrp1, Arhgap17, Arhgap21, Arhgap23, Arhgap45, Arhgef19, Arhgef6, Arl1, Arl16, Arl3, Armc10, Armc2, Armh4, Arnt2, Arsk, Art5, Arvcf, Asb1, Asb18, Ascc2, Ascl4, Asf1a, Asic4, Asl, Asph,
Ass1, Atad1, Atad5, Atf1, Atg101, Atg13, Atg2b, Atm, Atp11a, Atp11c, Atp13a3, Atp1a2, Atp2a3, Atp6ap2, Atp6v1d, Atp6v1h, Atrnl1, Rad54l, Atxn3, AU041133, AV051173, Axl, Bag4, Baiap3, Banf1,
Bbln, Bbs10, BC003331, BC020402, BC022687, BC023829, BC024978, BC026590, BC048403, BC051628, Bcap29, Bccip, Bckdha, Bdkrb2, Bend3, Bloc1s3, Blzf1, Bmp2k, Bmyc, Bnip2, Bod1, Brca2, Brcc3, Bsn, Btbd9,
Btd, Btf3, Bub1b, C030006K11Rik, C130036L24Rik, C1d, C1galt1c1, C1ql3, C1qtnf4, C230035I16Rik, C2cd4c, C2cd5, C330013E15Rik, C9orf72, Ca12, Ca13, Cabyr, Cadps2, Calhm5, Calhm6, Calr, Calr3, Calu, Camkmt, Carmil1,
Casd1, Cask, Casp4, Casp9, Castor2, Catsper2, Cbs, Cc2d1b, Cc2d2a, Ccar1, Ccbe1, Ccdc134, Ccdc138, Ccdc15, Ccdc150, Ccdc160, Ccdc34, Ccdc39, Ccdc43, Ccdc51, Ccdc57, Ccdc59, Ccdc66, Ccdc77, Ccdc8,
Ccdc88a, Ccna2, Ccnb1, Ccnb2, Ccnc, Ccne1, Ccne2, Ccnf, Ccnq, Ccnt2, Ccnyl1, Cct5, Cct6a, Ccz1, Cd24a, Cd40, Cd55, Cd99l2, Cdc123, Cdc25b, Cdc7, Cdc73, Cdk10, Cdk11b, Cdk12,
Cdk14, Cdk20, Cdk5rap3, Cdkl3, Cdkl5, Cdkn2aip, Cdkn2b, Cdr2, Cebpz, Cecr2, Celf5, Celsr1, Celsr2, Cenpe, Cenph, Cenpl, Cenpo, Cenpt, Cep120, Cep152, Cep170b, Cep19, Cep250, Cep295, Cep350,
Cep41, Cep70, Cep83os, Cep89, Cept1, Cetn2, Cetn3, Cetn4, Cfap100, Cfap119, Cfap276, Cfap298, Cfap300, Cfap410, Cfap418, Cfap74, Cfap91, Cggbp1, Cgn, Cgref1, Chac1, Chaserr, Chchd2l2, Chd2, Chek1,
Chfr, Chlsn, Chmp1b, Chmp4c, Chmp7, Chn1, Chp1, Chrna4, Chuk, Ciao2a, Cib1, Cisd3, Cited1, Cited2, Ckap2, Ckm, Clcn3, Clcn4, Clec16a, Clec2l, Clgn, Clip3, Clk4, Clns1a, Clp1,
Cltc, Cmklr2, Cmss1, Cmtm3, Cnot2, Cnot6l, Cnot8, Cntrl, Coa4, Col16a1, Col25a1, Col8a1, Col8a2, Commd10, Commd9, Copb2, Cops2, Cops8, Coq3, Coq6, Cox11, Cox7a2, Coxfa4, Cpap, Cplane1,
Cpsf3, Cpsf4, Cptp, Cpxm1, Cramp1, Crhr2, Crocc, Csde1, Csgalnact2, Cstf3, Scp2, Ctdspl2, Ctf1, Cth, Ctnna1, Ctsl, Cul3, Cul9, Cwc15, Cwf19l1, Cxcl1, Cyb5b, Cyb5r4, Cyp2j9, Cyp2r1,
Cyp4b1, Cyp4v3, Cyp7b1, D130017N08Rik, D16Ertd472e, D330050G23Rik, D5Ertd579e, D630041G03Rik, D630045J12Rik, D8Ertd738e, Dancr, Daw1, Dcaf1, Dcaf4, Dchs1, Dck, Dclre1b, Dctn1, Dcun1d3, Ddb1, Ddhd2, Ddn, Ddost, Ddx1, Ddx20,
Ddx21, Ddx25, Ddx31, Ddx5, Ddx50, Dennd1b, Dennd6b, Depdc1a, Depdc1b, Depdc7, Derl1, Des, Deup1, Dffb, Dgcr6, Dgka, Dgki, Dglucy, Dhdh, Dhfr, Dhrs13, Dhrs7, Dhx15, Dhx30, Dhx35,
Dhx36, Dhx38, Dhx8, Diablo, Dicer1, Dio2, Dip2a, Dipk1a, Dipk1c, Dis3l2, Dkc1, Dlc1, Dleu7, Dlg3, Dmac2, Dmxl2, Dna2, Dnaaf10, Dnaaf4, Dnai2, Dnai4, Dnajb11, Dnajb9, Dnajc17, Dnajc3,
Dnajc30, Dnajc6, Dnase1l1, Dnm3os, Dnttip1, Dock3, Dolk, Dph1, Dph3, Dph6, Dram1, Drosha, Dscc1, Dsg2, Dtymk, Dusp23, Dusp3, Dusp4, Dxo, Dxz4, Dync2h1, Dync2i1, Dync2i2, Dyrk2, Dzip3,
E130304I02Rik, E130308A19Rik, E2f7, Ears2, Ebpl, Ecd, Ect2, Edem3, Edn1, Edn2, Efcab12, Efcab7, Efhb, Eftud2, Egflam, Ehhadh, Eif1a, Eif2b4, Eif2b5, Eif2s3y, Eif3c, Eif3j1, Eif3j2, Eif3l, Eif5b,
Eipr1, Elapor2, Ell3, Elmod2, Eloc, Elovl2, Elp1, Elp6, Enah, Engase, Eno4, Enpp3, Enpp5, Entpd4, Entpd7, Epb41l4aos, Epg5, Epha3, Epha4, Epha5, Ephb2, Ephb6, Eral1, Erbin, Erc1,
Ercc8, Erfe, Erh, Eri2, Erlin1, Ern1, Erp44, Errfi1, Esd, Espl1, Espn, Esrp2, Esyt2, Etfb, Etfdh, Ethe1, Etohd2, Ets2, Eva1c, Exd1, Exo1, Exo5, Exoc2, Exoc3, Exoc7,
Exosc7, Exosc8, Exosc9, Ezr, Fah, Fam114a1, Fam131b, Fam149b, Fam167a, Fam199x, Fam204a, Fam20b, Fam50a, Fam81a, Fam89a, Farp2, Fars2, Fastkd2, Fastkd3, Fbn2, Fbp2, Fbxl15, Fbxl21, Fbxl5, Fbxl6,
Fbxl9, Fbxo16, Fbxo17, Fbxo25, Fbxo38, Fbxo4, Fbxo43, Fbxo44, Fbxo48, Fbxw2, Fbxw4, Fchsd1, Fchsd2, Fdxr, Fem1a, Fermt2, Fgd6, Fgf13, Fgf16, Fgf18, Fgf2, Fgfr1op2, Fggy, Fhip1b, Fhl1,
Fhl2, Fig4, Fign, Fitm1, Fkbp14, Fkbp15, Fli1, Flt1, Fmo5, Fndc3a, Fnip2, Focad, Foxo6, Fpgt, Fra10ac1, Frmd5, Frmpd1, Fsbp, Fsd1l, Fstl1, Ftsj1, Fubp3, Fus, Fyttd1, Fzd4,
G2e3, G6pc3, G6pdx, Gabarapl2, Gabpa, Gabre, Gabrg3, Gak, Galnt14, Galnt6, Gan, Ganab, Gapvd1, Gbe1, Gcc2, Gcn1, Gdf7, Gdpd1, Gemin6, Get3, Gfm2, Gfpt1, Gfra1, Gfra2, Ggh,
Gimap1, Gimap6, Gimap9, Gkap1, Glt28d2, Glyr1, Gm10033, Cycs, Gm10190, Gm10638, Gm12359, Gm13363, Gm14023, Gm14379, Gm14634, Gm15663, Gm15760, Gm16023, Gm16386, Gm16677, Gm16894, Gm19466, Gm20554, Gm20556, Gm2093,
Gm2518, Gm266, Gm2a, Gm3716, Gm5111, Gm6787, Gm6793, Gnb1, Gnb4, Gnl1, Gnl3l, Golga1, Golm2, Golt1b, Gon4l, Gopc, Gpalpp1, Gpatch11, Gpatch3, Gpatch4, Gpatch8, Gpn2, Gpr155, Gpr156, Gpr19,
Gprasp3, Gprc5a, Gprin3, Gps2, Gramd2b, Greb1, Grik4, Grik5, Grin2d, Grip1, Grn, Grpel2, Gsap, Gsc, Gsdme, Gstm4, Gsto1, Gsto2, Gstp1, Gtf2h1, Gtf3c2, Gtpbp4, Gucy1a2, Gzf1, H2-D1,
H2-L, H2-Q4, H2-T23, H2ac10, H2ac15, H2ac4, H2ac8, H2bc14, H2bc18, H2bc9, H3c10, H3c11, H3c2, H3c4, H3c6, H4c14, Hacd3, Haus6, Hcn3, Hcn4, Hcst, Hdac3, Hdac6, Hdlbp, Heatr1,
Heatr5a, Heatr5b, Hectd2, Helq, Herc1, Hexim1, Hgs, Hint3, Hmbox1, Hmga1b, Hmgcr, Hmox1, Hnrnpa3, Hnrnph1, Hnrnpr, Homez, Hook1, Hpse, Hrk, Hs3st6, Hs6st3, Hsdl2, Hsp90aa1, Hsp90b1, Hspa14,
Hspbap1, Hspbp1, Hspd1, Htatsf1, Htt, Hyls1, Hypk, Iars1, Ibtk, Ier2, Ifit1, Ift172, Ift22, Ift52, Ift57, Ift70a1, Ift74, Igbp1, Igf2os, Igsf10, Ikbkg, Il27ra, Il2rg, Immp1l, Ino80,
Rif1, Insl6, Insyn1, Ints11, Iqgap3, Irak2, Irak4, Irf9, Iscu, Isg20, Isg20l2, Itgb1, Itgb1bp1, Itgb6, Itpa, Itprip, Ivd, Jakmip3, Jmjd7, Kank4, Kantr, Kat7, Kat8, Katnb1, Katnip, Kbtbd3,
Kbtbd6, Kbtbd7, Kbtbd8, Kcmf1, Kcnc2, Kcnd3, Elk1, Kcnj8, Kctd16, Kctd7, Kdm2a, Khdrbs1, Khk, Kif18b, Kif24, Kif5b, Kif6, Kifc5b, Klc3, Klf10, Klf3, Klhdc9, Klhl12, Klhl15, Klhl26,
Klhl30, Klhl32, Klhl6, Kpnb1, Krt18, Krt222, Kyat3, L1cam, L2hgdh, L3mbtl1, Lacc1, Lamc1, Large2, Lars2, Lats1, Lbx1, Ldlrad4, Lekr1, Leng9, Leprot, Letm2, Letmd1, Lgals1, Lgalsl, Lhpp,
Liat1, Lims1, Lin9, Lipg, Lipt1, Lmtk3, Lmx1b, Lpar2, Lpar4, Lpin2, Lrba, Lrfn2, Lrfn3, Lrguk, Lrif1, Lrmda, Lrp12, Lrpap1, Lrr1, Lrrc23, Lrrc36, Lrrc45, Lrrc61, Lrrc8b, Lrrc8d,
Lrriq3, Lrrk1, Lrrtm3, Lrwd1, Lsamp, Lsm2, Lum, Lyrm7, Lztfl1, Mad2l1, Madd, Magi2, Malt1, Man1b1, Manbal, Mansc1, Map2, Map2k3, Map3k15, Map3k7, Map3k9, Map4k2, Map9, Mapk15, Mapk8ip1,
Marchf10, Marchf3, Marchf8, Mars1, Mat2a, Matcap2, Matn3, Mbd4, Mblac2, Mboat1, Mboat2, Mcc, Mcm3ap, Mcm5, Mcm6, Mcub, Mdh1, Mdn1, Mdp1, Me2, Meak7, Mecr, Med23, Med26, Med6,
Med8, Megf9, Met, Mettl13, Mettl17, Mettl18, Mettl21a, Mettl24, Mettl25b, Mettl4, Mettl8, Mfap1a, Mgst3, Micu3, Mief1, Mir142, Mir152, Mir1901, Mir1907, Mir1a-2, Mir207, Mir3058, Mir3075, Mir3081, Mir3092,
Mir30a, Mir3107, Mir503hg, Mis18a, Mix23, Mks1, Mlh3, Mlip, Mlkl, Mmaa, Mmgt1, Mmp11, Mmp16, Mms22l, Mmut, Mns1, Mocos, Mon1b, Mpz, Mrap, Mre11a, Mrnip, Mroh5, Mrpl1, Mrpl12,
Mrpl13, Mrpl15, Mrpl38, Mrpl52, Mrps11, Mrps12, Mrps14, Mrps16, Mrps26, Mrtfa, Ms4a4d, Msh2, Msrb3, Mt3, Mta3, Mtbp, Mterf2, Mtfr2, Mtg2, Mtif2, Mtmr10, Mtmr2, Mtmr7, Mtrr, Mvk,
Mxra8, Myb, Mycbp, Myh14, Myl12a, Myl9, Myo5b, Myom1, Myrip, N28178, Naa35, Naalad2, Nab2, Nacc2, Nadsyn1, Nagk, Nampt, Narf, Nat9, Naxd, Nbdy, Ncam2, Ncaph, Nckap1, Ncoa7,
Ncstn, Ndufa10, Ndufa7, Ndufaf2, Ndufaf7, Ndufs6, Ndufv2, Nectin1, Nedd8, Nek1, Nek4, Nek5, Nek9, Nemf, Neo1, Neurl4, Nfkbiz, Nfx1, Nfya, Nicn1, Nip7, Nipa2, Nipal4, Nit1, Nln,
Nme1, Nnmt, Nog, Nol9, Nono, Nop56, Nopchap1, Nox4, Npl, Nprl3, Nptx1, Npy, Nqo1, Nrdc, Nrip3, Nsa2, Nsl1, Nsrp1, Nsun3, Nsun7, Nt5c3, Nt5dc3, Nubp1, Nucb2, Nudt5,
Nufip1, Nup155, Nup210, Nup214, Nup62cl, Nup93, Nup98, Nxpe3, Nxph4, Nxt1, Odc1, Ogfod1, Ogfod3, Ogn, Oip5, Opa3, Opn3, Oprd1, Or5m3b, Orc6, Ormdl1, Oscp1, Osgin2, Otud4, Ovol1,
Oxnad1, Pabpc1, Pabpc4l, Paf1, Paip2b, Pak1ip1, Pals1, Pamr1, Pan3, Panx2, Paox, Papln, Papss1, Pard6a, Parn, Parp11, Patl1, Paxbp1, Pbx3, Pbx4, Pcca, Pcdhb13, Pcdhga2, Pcdhgb1, Pcdhgb6,
Pcgf1, Pcid2, Pcmtd1, Pcnp, Pcnt, Pcnx4, Pdap1, Pdcd2, Pdcd6, Pde10a, Pde1b, Pde7a, Pde8b, Pdhb, Pdk3, Pdp1, Pds5a, Pdss1, Pdzd11, Pebp1, Pes1, Pet100, Pex11a, Pex11g, Pex13,
Pex3, Pfas, Pfdn1, Pfdn2, Pgap1, Pgbd5, Pgcka1, Pigf, Pgpep1l, Phactr2, Phaf1, Phf19, Phka1, Phpt1, Phtf1os, Phtf2, Pi4k2a, Pigb, Pigbos1, Pigg, Pigw, Pigx, Pigyl, Pih1d1, Pik3ap1,
Pik3c2a, Pik3cg, Pik3r5, Pikfyve, Pinx1, Pitrm1, Pitx3, Pkd1l3, Pkd2l2, Pla2g4a, Pla2g7, Plaa, Plaat1, Plcxd2, Plek2, Plekhg6, Plekhh2, Plekhm2, Plin3, Plppr5, Ccn3, Plxna3, Pnck, Pnpla8, Pnpt1,
Pnrc2, Pola1, Pole2, Pole4, Polg2, Polq, Polr1h, Polr2d, Polr2f, Polr2i, Polr3f, Pop1, Pop4, Pop5, Popdc3, Postn, Pot1a, Pou2f3, Pou3f1, Pou4f1, Ppa1, Ppcs, Ppig, Ppih, Ppm1g,
Ppp1r13b, Ppp1r13l, Ppp1r16a, Ppp1r1b, Ppp1r3c, Ppp1r3f, Ppp1r42, Ppp2ca, Ppp2r1b, Ppp2r3c, Ppt1, Ppwd1, Praf2, Prc1, Prdm6, Prelid2, Prelid3a, Prelid3b, Prkaa2, Prkacb, Prkch, Prkcq, Prkn, Prkra, Prkrip1,
Prmt2, Prnp, Prorsd1, Prpf38a, Prpf40b, Prr12, Prrg3, Prtg, Prune2, Prxl2a, Psat1, Psen1, Psenen, Psmb3, Psmb7, Psmb8, Psmc3ip, Psmc6, Psme1, Psmg1, Ptcd1, Ptch2, Tep1, Ptges3, Ptpn12,
Ptpn18, Ptprb, Lars1, Pwp2, Pycr2, Pycr3, Pygo2, Qrich1, Qsox1, Qtgal, Qtrt2, Rab11fip4, Rab15, Rab18, Rab27a, Rab2b, Rab33a, Rab5if, Rabl2, Rabl3, Rad1, Rad51c, Rap1b, Rap1gds1, Rasgef1a,
Rasl2-9, Rassf1, Rbbp5, Rbfa, Rbis, Rbm12b1, Rbm19, Rbm33, Rbm39, Rbm6, Rbpms2, Rbx1, Rce1, Rcl1, Reep3, Reep6, Rel, Relch, Reln, Rem2, Reps2, Retreg1, Rev1, Rexo2, Rexo5,
Rfx3, Rgs10, Rgs22, Rgs4, Rgs5, Rhoj, Ric1, Ric3, Ric8b, Rida, Rilpl2, Rimkla, Riok3, Rita1, Rmi1, Rmp24, Rnasel, Rnd2, Rnf113a1, Rnf144b, Rnf2, Rnf20, Rnf25, Rnps1, Rock2,
Romo1, Rp2, Rpap1, Rpap2, Rpap3, Rpf2, Rpl10, Rpl10a, Rpl18a, Rpl37, Rpl4, Rpl7l1, Rplp1, Rpp25l, Rpp38, Rpph1, Rprd1b, Rprd2, Rps12, Rps25, Rps27a, Rps27l, Rps28, Rps6, Rps6kb1,
Rrm2b, Rrn3, Rrp15, Rsl1d1, Rspry1, Rtel1, Rtf2, Rtkn2, Rtn4ip1, Rwdd2a, Rwdd2b, Rwdd3, S100a16, Cabp1, Sall3, Samd14, Sanbr, Sap30bp, Sar1a, Sart1, Saysd1, Sbk1, Sbspon, Scaf8, Cd36,
Scfd1, Scn7a, Scrn3, Scube2, Scube3, Scyl2, Sdf2, Sec11a, Sec24b, Sec61a1, Selenoh, Sema4b, Sema4g, Sema5a, Sema5b, Senp2, Septin11, Septin7, Septin9, Serac1, Serf1, Sergef, Serhl, Serpinb6b, Sestd1,
Setd3, Setd6, Setdb1, Aig1, Sf3b3, Sap130, Sfrp2, Sfrp4, Sfxn4, Sfxn5, Sgcd, Sgms1, Sgpp2, Sgsh, Sh2d5, Sh3bgrl2, Sh3gl1, Sharpin, Shisa3, Shisa6, Shisa9, Shisal2a, Shroom1, Sipa1l1, Sirt1, Sirt4,
Six5, Ska1, Ska2, Skap2, Skic3, Skp2, Slbp, Slc10a6, Slc12a9, Slc13a5, Slc15a3, Slc16a12, Slc16a9, Slc17a5, Slc18b1, Slc19a3, Slc1a1, Slc1a4, Slc20a2, Slc25a15, Slc25a16, Slc25a17, Slc25a23, Slc25a30, Slc25a32,
Slc25a36, Slc25a40, Slc25a51, Slc26a11, Slc26a6, Slc29a1, Slc29a2, Slc2a8, Slc30a4, Slc35a3, Slc35a4, Slc35a5, Slc38a11, Slc38a12, Slc47a1, Slc49a3, Slc4a8, Rft1, Slc60a2-ps1, Slc7a6os, Slc9a3, Slc9a8, Slfn5os, Slfn9, Sltm,
Smad2, Smad4, Smarcal1, Smco1, Smg1, Smg9, Smim10l2a, Smim13, Smim43, Smim8, Smkr1-ps, Smndc1, Smug1, Snap23, Snapc3, Snd1, Snip1, Snora17, Snord104, Snord42b, Snord58b, Snrnp27, Snrpg, Snx15, Snx4,
Snx6, Xdh, Sort1, Sox5, Spag5, Spag9, Spata18, Spata7, Spats1, Spcs1, Spcs2, Spg7, Spin2c, Spmip4, Spryd7, Sqstm1, Srd5a3, Srgap1, Srp72, Srpk2, Srpra, Srrm1, Srsf10, Srsf11, Srsf2,
Ss18l2, Ssh2, Ssmem1, Ssna1, Ssr2, Ssr4, Ssu2, St13, St6galnac2, St6galnac4, St8sia6, Stac, Stam, Stard4, Stau2, Steep1, Stim1, Stk11, Stk24, Stk26, Stk33, Stk35os1, Stk36, Stmn1, Stox1,
Stox2, Strada, Stub1, Stx12, Stx17, Stx18, Stx4a, Stxbp2, Suclg2, Suco, Sumo1, Supt16, Suv39h2, Swt1, Syf2, Syn1, Synpo2l, Sypl2, Syt2, Tab3, Taf1b, Taf2, Tal2, Tapt1, Tars3,
Tasp1, Tatdn2, Tatdn3, Tbc1d15, Tbc1d16, Tbc1d19, Tbc1d22a, Tbc1d8b, Tbcb, Tbl3, Tbpl1, Tc2n, Tcaf2, Tcp11l1, Tctn2, Tdp2, Tdrd5, Tek, Tekt1, Tepsin, Terf2, Tert, Tex9, Tfip11, Thap12,
Thap2, Thap6, Thnsl1, Thoc1, Thyn1, Tiam2, Timeless, Timm21, Timm29, Timm44, Tlk2, Tll2, Tlr3, Tlr5, Tm2d3, Tm9sf1, Tm9sf3, Tma7, Tmed5, Tmem107, Tmem125, Tmem128, Tmem131, Tmem150a, Tmem154,
Tmem161a, Tmem161b, Tmem167, Tmem169, Tmem175, Tmem176a, Tmem178, Tmem179b, Tmem185b, Tmem208, Tmem221, Tmem223, Tmem230, Tmem234, Tmem237, Tmem25, Tmem258, Tmem33, Tmem38a, Tmem45a, Tmem63b, Tmem65, Tmem68, Tmem87b, Tmem9b,
Tmf1, Tmie, Tmsb4x, Tmx3, Tnfaip6, Tnfrsf11b, Tnfsf9, Tnks2, Tnni3k, Tnpo2, Tnpo3, Tnrc18, Tomm6, Tomm7, Tomt, Topbp1, Lcp1, Tpd52l2, Tpp1, Tpt1, Traip, Trappc11, Trim26, Trim3, Trim44,
Trim45, Trim62, Trim68, Trip12, Trip6, Trmo, Trmt10b, Trmt10c, Trnau1ap, Trp53bp1, Trp53bp2, Trpm6, Trrap, Trub2, Tsc22d2, Tsga10, Tsnaxip1, Tspan33, Ttc13, Ttc14, Ttc19, Ttc27, Ttc3, Ttc7, Ttc9,
Ttf2, Ttll13, Ttll7, Ttll9, Ttpa, Tubb4b, Tube1, Tubgcp2, Tubgcp3, Tut7, Txn2, Tyw3, Tyw5, U2af1l4, Ubap2, Ube2c, Ube2d-ps, Ube2k, Ube2n, Ube2t, Ube4a, Ublcp1, Ubr4, Ubr7, Ubtd1,
Ubxn2a, Ubxn8, Uchl5, Ufsp2, Ugcg, Uggt2, Umad1, Unc45b, Unc5c, Upf2, Uqcr10, Urb1, Uros, Usf3, Uso1, Usp15, Usp21, Usp5, Utp11, Utp25, Uxt, Vars2, Vaultrc5, Vcan, Vegfc,
Vgll3, Vim, Vipr2, Virma, Vma22, Vmp1, Vps13a, Vps13b, Vps26a, Vps26b, Vps26c, Vps37a, Blm, Vps50, Vps53, Vstm2a, Wasf1, Washc1, Wdfy3, Wdhd1, Wdr19, Wdr31, Wdr41, Wdr45, Wdr55, Wdr72,
Wdr74, Wdr76, Wdr86, Wnt10b, Wnt2, Wnt2b, Xirp2, Xk, Xkr4, Xpo5, Xpo7, Xrcc1, Rad51, Xrcc5, Yes1, Yif1a, Yipf6, Ypel4, Yrdc, Ywhag, Ywhaq, Zbed6, Zbtb1, Zbtb26, Zbtb3,
Zbtb49, Zbtb6, Zc2hc1a, Zc3h12d, Zc3h13, Zc3h15, Zc3h18, Zc4h2, Zcchc7, Zcwpw1, Zdhhc17, Zdhhc2, Zdhhc24, Zdhhc3, Zdhhc7, Zfand4, Zfat, Zfp108, Zfp13, Zfp133-ps, Zfp185, Zfp2, Zfp202, Zfp207, Zfp229,
Zfp235, Zfp266, Zfp28, Zfp30, Zfp341, Zfp35, Zfp369, Zfp37, Zfp382, Zfp385a, Zfp385b, Zfp407, Zfp426, Zfp428, Zfp429, Zfp438, Zfp445, Zfp457, Zfp458, Zfp459, Zfp511, Zfp513, Zfp518a, Zfp52, Zfp53,
Zfp54, Zfp598, Zfp618, Zfp661, Zfp664, Zfp68, Zfp688, Zfp689, Zfp69, Zfp706, Zfp709, Zfp760, Zfp770, Zfp780b, Zfp783, Zfp786, Zfp790, Zfp800, Zfp808, Zfp81, Zfp820, Zfp830, Zfp850, Zfp866, Zfp869,
Zfp873, Zfp874a, Zfp938, Zfp939, Zfp953, Zfp956, Zfp963, Zfp976, Zfp983, Zfyve19, Zfyve21, Zhx2, Zim1, Zkscan16, Zkscan17, Zkscan2, Zkscan4, Zkscan8, Zmym1, Zng1, Zswim7, Zyg11a

Gene list: H3K9ac heart mm9
